# Epithelioma

Organism: Homo sapiens
Source: DisGeNET, all sources
Class: Neoplastic Process

Score 0.3 or more (2):
LATS1, AS3MT

Score 0.1 to 0.3 (7):
HPGD SCD CTNNB1 EGFR ERBB2 MUC1 TP53

Score below 0.1, mostly text-mined (317):
CD274, CDKN2A, VEGFA, FHIT, CD44, EPCAM, BCL2, FAP, IGF1, KIT, PTK6, VIM, NCOA3, HEATR6, ANIB1, EGF, GLI1, GTF2I, CD82, KRAS, MMP2, NTRK1, PIK3CA, PIK3CB, PIK3CD,
PIK3CG, SRA1, RASSF1, MIR21, H3P10, BAX, FOXL2, BRAF, RUNX3, CLU, CLDN3, CRP, EPHB4, ESR1, EZH2, FASN, FGF2, FSHR, HGF, CXCL8, ITGAE, JAG2, KRT19, LGALS1, MMP9,
MMP14, MYB, NOTCH1, NPC1, PCNA, ABCB1, PPARG, PTGS2, SGK1, FSCN1, TRBV20OR9-2, TNF, VHL, FOXN1, PROM1, MTA1, PDLIM7, FST, TBC1D9, SMUG1, ODAM, MUC16, NUTM1, LINC01194, MIR200C,
MICA, ACTB, AFP, AKT1, ALCAM, ALOX5, ANXA2, BIRC2, BIRC3, FAS, AR, ARR3, BGLAP, CEACAM1, BRCA1, BRCA2, TSPO, CA9, CASP8, CASR, CAT, CAV1, RUNX1, MS4A1, CD40,
CD68, CD70, CD74, CDC42, CDH1, CDKN1A, CDKN2B, CEACAM5, COX8A, CPOX, CSF1, CSF1R, CTSV, CXADR, CYP19A1, DAXX, DPYD, DSG2, EIF2S1, ELF3, ELF4, EN1, EWSR1, F2R, F3,
FBLN1, FGF7, FGFR2, FN1, FOLH1, FRA16D, GPC3, HAS1, HHEX, HIF1A, HIP1, HLA-G, HMGB1, HMGA1, HNF4A, HOXA7, HRAS, ERAS, HSF1, HSPB1, HSPB2, IFNA1, IFNA13, IGF1R, IGFBP7,
IL2, IL4, IL6, KLHL27, KRT17, LAG3, LEP, MDK, MEIS1, MET, KITLG, MGMT, MST1R, MUC4, MYC, NEU1, NFIB, NOTCH3, ROR1, ODC1, OVOL1, PAX1, PDGFA, PDGFRB, PLAU,
PLK1, POU2F1, PRKAR1A, MAPK7, MAP2K1, PTCH1, PTEN, PTK2, PTPN6, PTPRJ, PXN, RAG1, RAP2B, RARB, RPE65, S100A1, S100A9, S100B, CXCL11, SDC1, SFPQ, SFRP5, SLC22A1, SNAI2, SNAI1,
SOX2, SPG7, SPP1, SRC, ST14, ADAM17, TBX5, ZEB1, TERT, TFE3, TFPI, TGFB2, THM, TIMP1, TIMP2, TMPRSS2, TSC1, TSC2, TTF1, TTN, TTR, TYMS, UMPS, UVRAG, VTN,
WT1, XPO1, ZNF154, PAX8, CXCR4, SLC7A5, NR0B2, LMO4, TP63, RIPK1, CFLAR, HSPB3, NEURL1, KLF4, COX5A, EI24, CXCL14, KLK4, FEZ1, NR1I3, BCL2L10, BCL2L11, TRIM13, CDK2AP2, SEMA3C,
UBD, PDPN, IGF2BP1, FASTK, SUB1, CKAP4, RPP14, KLRK1, CYFIP1, FBXW11, SATB2, CASP14, TRIM29, FBXO7, CLIC4, NOC2L, NOX1, IL17C, LAMTOR2, HIPK2, ERVW-1, FOXP3, APH1A, EGFL7, LEF1,
HSD17B7, SF3B6, ACSL5, WWOX, RTEL1, WNT4, KRT20, ERCC6L, TRIM62, FBXW7, SLC12A9, OVOL2, LGR6, C19orf33, LIN28A, PHC3, SLC44A4, HM13, DIAPH3, MARVELD1, MLIP, IRX2, ARX, IMMP1L, TXLNA,
MUC20, PGP, LYPD5, MIR141, MIR143, MIR145, MIR148A, MIR214, MIR485, CXADRP1, TEC, KLRC4-KLRK1, ERVK-20, ERVK-18, AK6, ERVK-32, H3P8

UMLS: C1368683
